cochlear ganglion hypoplasia
Mus musculus (genes given as human orthologs), Harmonizome dataset MPO Gene-Phenotype Associations

underdevelopment or reduced size, usually due to a reduced number of cells, of the group of nerve cell bodies that conveys auditory sensation from the organ of Corti to the hindbrain and resides on the cochlear part of the vestibulocochlear nerve (eighth cranial nerve) (Mammalian Phenotype Ontology, MP_0003637)

Link: http://www.informatics.jax.org/searches/Phat.cgi?id=MP:0003637
Set type: phenotype
Association: gene-phenotype associations from phenotyping studies of knockout mice
Measurement: association by various assays depending on phenotype

Genes (10):
- CDH23 (cadherin related 23)
- CYS1 (cystin 1)
- FGF3 (fibroblast growth factor 3)
- GABRB3 (gamma-aminobutyric acid type A receptor subunit beta3)
- HR (HR lysine demethylase and nuclear receptor corepressor)
- MPV17 (mitochondrial inner membrane protein MPV17)
- MYO15A (myosin XVA)
- NTF3 (neurotrophin 3)
- PCDH15 (protocadherin related 15)
- POU4F1 (POU class 4 homeobox 1)
